GO term: multi-ciliated epithelial cell differentiation
Species: Canis lupus familiaris
Database: Gene Ontology annotations
Description: The process in which a relatively unspecialized cell acquires the specialized features of a multi-ciliated epithelial cell.
Identifier: GO:1903251
Parent terms: is a columnar/cuboidal epithelial cell differentiation
Child terms with annotated genes: lung ciliated cell differentiation (1); de novo centriole assembly involved in multi-ciliated epithelial cell differentiation (4)
Aspect: biological process
Evidence codes: IEA electronic annotation

Genes annotated directly (2):
- CCNO (cyclin O): involved in, IEA
- DEUP1 (deuterosome assembly protein 1): involved in, IEA

Further genes annotated to more specific terms (4):
NFIB, CEP152, CEP63, PLK4
